# acetolactate synthase regulator activity

Organism: Candida dubliniensis CD36
Source: Gene Ontology annotations
Aspect: molecular function
Evidence codes: IEA electronic annotation

Binds to and modulates the activity of acetolactate synthase.

Genes annotated directly (1):
- ILV6 (acetolactate synthase regulatory subunit): enables, IEA

Identifier: GO:1990610
Parent terms: is a enzyme regulator activity
